# AMP-activated protein kinase activity

Organism: Dictyostelium discoideum
Source: Gene Ontology annotations
Aspect: molecular function
Evidence codes: ISS sequence or structural similarity

Catalysis of the reaction: ATP + a protein = ADP + a phosphoprotein. This reaction requires the presence of AMP.

Genes annotated directly (1):
- snfA (AMP-activated protein kinase alpha subunit): enables, ISS

Identifier: GO:0004679
Synonyms: 5'-AMP-activated protein kinase activity; protein kinase A activity
Parent terms: is a protein serine/threonine kinase activity
